Organism: Homo sapiens
Source: Gene Ontology annotations
Aspect: biological process
Evidence codes: IEA electronic annotation; ISS sequence or structural similarity

Genes annotated directly (4):
- NRP1 (neuropilin 1): involved in, IEA
- NRP2 (neuropilin 2): involved in, IEA
- SIX1 (SIX homeobox 1): involved in, IEA
- SIX4 (SIX homeobox 4): involved in, ISS; IEA

GO term: trigeminal ganglion development
The process whose specific outcome is the progression of a trigeminal ganglion over time, from its formation to the mature structure.
Identifier: GO:0061551
Parent terms: is a cranial ganglion development
